N-?Benzyllinolenamide
Homo sapiens, Probes & Drugs

Targets (4):
- FAAH (fatty acid amide hydrolase): biochemical pActivity 4.38; cellular pActivity 4.94
- EPHX2 (epoxide hydrolase 2): biochemical pActivity 6.87
- CNR2 (cannabinoid receptor 2): cellular pActivity 4.36
- CNR1 (cannabinoid receptor 1): cellular pActivity 5.05
